Set: PMC10237023__F2
Species: Homo sapiens
Database: Harmonizome dataset PFOCR Pathway Figure Associations 2024
Description: Intratumour microbiome of pancreatic cancer (Pathway Figure Optical Character Recognition, )
Study: PMC10237023
Link: https://pfocr.wikipathways.org/figures/PMC10237023__F2.html
Set type: pathway
Association: protein-pathway associations extracted from figures in published literature
Measurement: association by literature curation

Genes (11):
- CARD9 (caspase recruitment domain family member 9)
- CASP1 (caspase 1)
- CD81 (CD81 molecule)
- CXCL1 (C-X-C motif chemokine ligand 1)
- CXCL2 (C-X-C motif chemokine ligand 2)
- CXCR2 (C-X-C motif chemokine receptor 2)
- IL33 (interleukin 33)
- NLRP3 (NLR family pyrin domain containing 3)
- SYK (spleen associated tyrosine kinase)
- TLR2 (toll like receptor 2)
- TLR4 (toll like receptor 4)
